GO term: radial spoke head
Species: Sus scrofa
Database: Gene Ontology annotations
Description: Protein complex forming portion of the radial spoke that is orthogonal to the elongated stalk and which projects towards the central pair of microtubules within the ciliary or flagellum axoneme.
Identifier: GO:0001535
Synonyms: radial spokehead
Parent terms: is a protein-containing complex; part of radial spoke
Child terms with annotated genes: radial spoke head 1 (1); radial spoke head 3 (1)
Aspect: cellular component
Evidence codes: IEA electronic annotation

Genes annotated directly (2):
- RSPH6A (radial spoke head 6 homolog A): part of, IEA
- RSPH9 (radial spoke head component 9): part of, IEA
